Elevated plasma pyrophosphate
Homo sapiens, Human Phenotype Ontology gene annotations

An abnormally increased diphosphate(4-) concentration in the blood. Diphosphate(4-), as ester with two phosphate groups, is also known as pyrophosphate.

Identifier: HP:0011864
Parent terms: is a Abnormal circulating phosphate ion concentration

Genes with this phenotype in their diseases (1):
- ALPL (alkaline phosphatase, biomineralization associated): infantile hypophosphatasia (OMIM:241500); childhood hypophosphatasia (OMIM:241510)
